Compound: PD182134
Species: Homo sapiens
Database: Probes & Drugs

Targets (5):
- CA1 (carbonic anhydrase 1): biochemical pActivity 7.44
- CA12 (carbonic anhydrase 12): biochemical pActivity 9.36
- CA14 (carbonic anhydrase 14): biochemical pActivity 8.57
- CA7 (carbonic anhydrase 7): biochemical pActivity 8.82
- CA2 (carbonic anhydrase 2): biochemical pActivity 8.12
